Psalidodon fasciatus: curated Gene Ontology annotations
Source: UniProt-GOA
Evidence codes: ISS sequence or structural similarity

G protein-coupled opsin signaling pathway (biological process, GO:0016056)
- rho (Rhodopsin): involved in, ISS

absorption of visible light (biological process, GO:0016038)
- rho: involved in, ISS

dorsal spinal cord interneuron anterior axon guidance (biological process, GO:0097380)
- lhx9 (LIM/homeobox protein Lhx9): involved in, ISS

negative regulation of DNA-templated transcription (biological process, GO:0045892)
- lhx9: involved in, ISS

transducin-mediated opsin signaling pathway (biological process, GO:0141190)
- rho: involved in, ISS

11-cis retinal binding (molecular function, GO:0005502)
- rho: enables, ISS

G protein-coupled photoreceptor activity (molecular function, GO:0008020)
- rho: enables, ISS

cytoplasm (cellular component, GO:0005737)
- cryaa (Alpha-crystallin A chain): located in, ISS

membrane (cellular component, GO:0016020)
- rho: located in, ISS

nucleus (cellular component, GO:0005634)
- cryaa: located in, ISS

photoreceptor disc membrane (cellular component, GO:0097381)
- rho: located in, ISS

plasma membrane (cellular component, GO:0005886)
- rho: located in, ISS
